GO term: cell junction assembly
Species: Xenopus laevis
Database: Gene Ontology annotations
Description: A cellular process that results in the aggregation, arrangement and bonding together of a set of components to form a cell junction.
Identifier: GO:0034329
Parent terms: is a cellular component assembly; is a cell junction organization
Child terms with annotated genes: cell-cell junction assembly (10); synapse assembly (8)
Aspect: biological process
Evidence codes: IEA electronic annotation; ISS sequence or structural similarity

Genes annotated directly (2):
- capza1.L (capping actin protein of muscle Z-line subunit alpha 1 L homeolog): acts upstream of or within, ISS
- pak1.S (p21 protein (Cdc42/Rac)-activated kinase 1 S homeolog): acts upstream of or within, IEA

Further genes annotated to more specific terms (18):
- nlgn2.L (neuroligin 2 L homeolog)
- nlgn4x.S (neuroligin 4 X-linked S homeolog)
- nlgn3.S (neuroligin 3 S homeolog)
- slc39a9.S (solute carrier family 39 member 9 S homeolog)
- ocel1.2.S (occludin/ELL domain containing 1 gene 2 S homeolog)
- ocln.L (occludin L homeolog)
- nlgn2.S (neuroligin 2 S homeolog)
- flrt3.S (fibronectin leucine rich transmembrane protein 3 S homeolog)
- slc39a9.L (solute carrier family 39 member 9 L homeolog)
- nlgn3.L (neuroligin 3 L homeolog)
- flcn.S (folliculin S homeolog)
- znf703.S (zinc finger protein 703 S homeolog)
- znf703.L (zinc finger protein 703 L homeolog)
- ocel1.2.L (occludin/ELL domain containing 1 gene 2 L homeolog)
- ildr1.L (immunoglobulin-like domain containing receptor 1 L homeolog)
- nlgn4x.L (neuroligin 4 X-linked L homeolog)
- ocln.S (occludin S homeolog)
- fgf13.L (fibroblast growth factor 13 L homeolog)
